Compounds and their targets, Probes & Drugs
Organism: Homo sapiens
Each line gives the genes, then the name.

GLO1 (biochemical pActivity 6.1) -> PD188278
GLO1 (biochemical pActivity 6.52) -> PD127895
GLO1 (biochemical pActivity 6.64) -> Methyl gerfelin
GLO1 (biochemical pActivity 6.75) -> PD188261
GLO1 (biochemical pActivity 6.77) -> PD188274
GLO1 (biochemical pActivity 6.8) -> PD188276
GLO1 (biochemical pActivity 7.34); HAGH (biochemical pActivity 5.77) -> PD188259
GLO1 (biochemical pActivity 7.75) -> PD188265
GLO1 (biochemical pActivity 7.8) -> PD188267
GLO1 (biochemical pActivity 7.85) -> PD188257
GLO1 (biochemical pActivity 7.96) -> Glyoxalase I inhibitor 3
GLP1R (agonist) -> Exendin-3
GLP1R (agonist, partial agonist; biochemical pActivity 8.49; cellular pActivity 7.57) -> Orforglipron
GLP1R (agonist; biochemical pActivity 10.22) -> Taspoglutide
GLP1R (agonist; biochemical pActivity 10.32) -> Semaglutide
GLP1R (agonist; biochemical pActivity 10.74) -> Ecnoglutide
GLP1R (agonist; biochemical pActivity 4.92) -> WB4-24
GLP1R (agonist; biochemical pActivity 6.69; cellular pActivity 6.06) -> compound 73 [PMID: 40167442]
GLP1R (agonist; biochemical pActivity 6.95); GCGR (agonist; biochemical pActivity 9.0) -> GLUCAGON
GLP1R (agonist; biochemical pActivity 7.3) -> CT-996
GLP1R (agonist; biochemical pActivity 7.63); GCGR (agonist; biochemical pActivity 7.99) -> Mazdutide
GLP1R (agonist; biochemical pActivity 7.6; cellular pActivity 9.31; drug target) -> EXENATIDE
GLP1R (agonist; biochemical pActivity 8.36; cellular pActivity 10.07) -> GLP-1(7-37)
GLP1R (agonist; biochemical pActivity 8.37); GIPR (agonist; biochemical pActivity 9.87) -> Tirzepatide
GLP1R (agonist; biochemical pActivity 8.62) -> elecoglipron
GLP1R (agonist; biochemical pActivity 8.88) -> lixisenatide
GLP1R (agonist; biochemical pActivity 8.94); PDE10A (biochemical pActivity 5.13) -> naperiglipron
GLP1R (agonist; biochemical pActivity 9.0); KCNH2 (biochemical pActivity 5.37; cellular pActivity 5.37) -> Exendin-4
GLP1R (agonist; biochemical pActivity 9.02; cellular pActivity 8.04) -> Lotiglipron
GLP1R (agonist; biochemical pActivity 9.13; cellular pActivity 7.76) -> safiglipron
GLP1R (agonist; biochemical pActivity 9.3; cellular pActivity 8.87) -> GLP-1
GLP1R (agonist; biochemical pActivity 9.48); GCGR (agonist; biochemical pActivity 9.28) -> Survodutide
GLP1R (allosteric modulator; biochemical pActivity 7.85; cellular pActivity 7.92) -> LSN3318839
GLP1R (allosteric modulator; biochemical pActivity 9.9) -> BETP
GLP1R (antagonist) -> Avexitide
GLP1R (antagonist; biochemical pActivity 6.91) -> GLP-1-(9-36)
GLP1R (antagonist; biochemical pActivity 8.1) -> Avexitide
GLP1R (antagonist; biochemical pActivity 8.3) -> [125I]exendin-(9-39)
GLP1R (biochemical pActivity 10.55) -> PD065019
GLP1R (biochemical pActivity 4.68) -> T-0632
